Organism: Candidozyma auris
Source: Gene Ontology annotations
Aspect: biological process
Evidence codes: IEA electronic annotation

Genes annotated directly (2):
- B9J08_002224: acts upstream of or within, IEA
- B9J08_003645: acts upstream of or within, IEA

Further genes annotated to more specific terms (14):
B9J08_000855, B9J08_002085, B9J08_004401, CJI97_000038, CJI97_000873, CJI97_001324, CJI97_002263, CJI97_002264, CJI97_003443, CJI97_003444, CJI97_004027, CJI97_004698, CJI97_005228, CJI97_005229

GO term: nucleosome organization
A process that is carried out at the cellular level which results in the assembly, arrangement of constituent parts, or disassembly of one or more nucleosomes.
Identifier: GO:0034728
Synonyms: nucleosome organisation
Parent terms: is a chromatin remodeling; is a protein-DNA complex organization
Child terms with annotated genes: nucleosome assembly (14)
